Set: shmt2
Organism: Homo sapiens
Source: Harmonizome dataset GeneRIF Biological Term Annotations
Set type: biological term
Association: gene-biological term associations from literature-supported statements describing functions of genes
Measurement: association by literature curation
serine hydroxymethyltransferase 2 (mitochondrial). This gene encodes the mitochondrial form of a pyridoxal phosphate-dependent enzyme that catalyzes the reversible reaction of serine and tetrahydrofolate to glycine and 5,10-methylene tetrahydrofolate. The encoded product is primarily responsible for glycine synthesis. The activity of the encoded protein has been suggested to be the primary source of intracellular glycine. The gene which encodes the cytosolic form of this enzyme is located on chromosome 17. Alternative splicing results in multiple transcript variants. [provided by RefSeq, Oct 2009] (NCBI Entrez Gene Database, 6472)

Genes (2):
SHMT1, SHMT2
